Gene set: NCI-SNU-1
Species: Homo sapiens
Database: Harmonizome dataset GDSC Cell Line Gene Expression Profiles
Set type: cell line
Association: gene-cell line associations by differential expression of gene across cell lines
Measurement: gene expression by microarray

High expression (192):
BMP10, SMNDC1, FBLN2, CITED2, EBNA1BP2, NXF3, PIWIL1, CCK, TLE2, KLF2, PKM, ELOVL1, THG1L, ENTPD6, RNF167, CDC20, PDLIM2, GLI2, ENO3, PRUNE2, SHC1, SERPINB6, CACNB4, ACADVL, MTMR11,
BNIP3, ABCA2, NET1, SERPINB1, PRDX2, PYGB, WSB1, DNAJB1, PIAS3, ARL2BP, ZCCHC8, TJP1, VCL, GCNT1, ENO2, TAS2R13, PEX11B, S100A5, GPI, FKBP10, GYS1, SLC38A4, CLPB, PLLP, ITGA10,
BMP2K, IFITM2, MIF, NPAS2, INPP1, CASP10, FABP6, EMD, COX5B, HSPB1, CNNM2, FXN, ALDOA, RAB27B, SLC12A4, ZCWPW1, DENND2D, PER1, PARP3, TEX14, STAG3, TUBG2, PTPRH, MYO1C, HSPA5,
PTPA, TTLL3, NR1H2, ATF4, ACKR5, BCOR, KDELR1, EXOSC7, PLXNA1, SMARCD3, CDC25B, CD34, MAGEC1, ONECUT2, S100A3, GADD45G, PFKM, SOSTDC1, CCDC68, GADD45B, ID3, COQ7, TGFBR3, TLE5, THAP3,
FZD4, SFMBT1, SYDE1, PRB4, KAT5, CSF1, GPC1, CYP2E1, CD93, PPP1R15A, MYO5C, CLK3, RFNG, CSF2RA, SPRY2, HHLA1, PARP6, ACBD4, S100A4, NFKB2, TXNL1, THOC6, CTTNBP2NL, CRYBB2, TNFSF9,
MINDY2, MEF2D, IL27RA, GYG1, NDRG3, BBC3, NAB1, SMAD6, LMCD1, HTR6, CNTNAP3B, GAMT, SPHK1, ING3, ZNF467, GATA6, SPRY1, AIP, HCFC1R1, UNC13A, LAMB2, PTH1R, RIN1, SETD1A, CLIP1,
QKI, ADAM10, DBP, ALDOC, FLCN, CHI3L2, HEXIM1, NXT1, PRKY, ARL4C, RNF41, NHERF2, CAMK1, DLG4, PTMA, DUSP4, SLC35F5, TACC2, KANK3, DHRS2, HSPA4L, ALLC, PFN1, PLEKHA4, METRN,
HBA1, ABCA7, ESRRB, PPP2R2A, COQ8B, EDDM3B, TREH, THBD, BCKDK, PPP3R1, EEF1AKMT3, TCF25, ATP5MC2, TEAD4, AHNAK, RPS9, ASMT

Low expression (163):
MGST3, PAWR, JUNB, NDUFC2, FAH, RAP2A, IER3, LITAF, UBXN8, CLCN3, OPN3, ADM, RAD1, GLRX, ARMCX3, PDLIM1, PIK3CD, PLAGL1, LTBP3, CAB39, DCN, RNF5, SQLE, SLCO1A2, AMMECR1,
TRIB3, TRIM13, SETMAR, MACROH2A1, PLAU, APH1B, TXNDC9, PUDP, AP1G2, SMC6, ULK2, GALK1, ZNF518A, ADD3, FAM32A, CCDC106, LAIR2, IGF2BP3, EPB41L1, HIVEP1, ZFP36, MAP3K12, PRRC2C, DYNLT3, MMACHC,
TTC13, ARHGAP29, PEX13, HYI, MORC4, CCDC92, GNAI1, HOXB9, NABP1, MYO1B, RFPL1S, PLP2, HRH1, RPUSD2, ZNF223, JARID2, MGA, SLC4A4, MCAT, CD9, COL5A2, CEP162, NVL, ZNF140, IFI30,
BMP2, OSBPL9, UAP1L1, NEU1, P4HA2, HOXC11, PUS7L, XIST, TMEM185B, KIAA0753, NLRX1, MAPKAPK5, FUZ, SYNC, CASP3, BLVRA, SMAD5, SLC38A1, ZNF528, CDC42EP3, STOML1, GABBR1, RIMS3, FEM1B, CBLB,
PITX2, SLC22A14, GLYR1, UBE2L6, PSMD7, IGFBP6, BCAT1, SLC7A7, RAB31, GCA, IFNA2, PRSS50, KLF7, ADORA2B, MAGI2, H1-0, ARHGAP24, NCALD, SPCS3, HERC5, LCP1, TSC22D3, PALB2, GALNT12, PKIA,
ZNF675, IRF7, SORT1, IL11, RLN1, PRRG4, POLR2G, CARMIL1, NID1, NRP2, UPK3B, COL6A2, DBN1, SFXN3, VWA1, RAMP1, DARS2, TNFRSF1B, ADGRE5, RIT1, NNMT, FLI1, MAP1A, ANKRD49, WWC3,
MSLN, ARHGEF3, ZNF552, CSTF3, KLHDC3, MOCS1, CAMK2N1, CHST8, MTHFS, IGFBP4, MARCKS, ANAPC13, CLMN
